Organism: Caenorhabditis elegans
Source: Gene Ontology annotations
Aspect: biological process
Evidence codes: IBA biological aspect of ancestor; IEA electronic annotation; IMP mutant phenotype

Genes annotated directly (4):
- W09G3.7 (Williams-Beuren syndrome chromosomal region 16 protein;uncharacterized protein): involved in, IBA
- eat-3: involved in, IMP PMID:18454199; IMP PMID:18722182; IBA
- miga-1 (MItoGuArdin homolog): involved in, IEA; IBA
- fzo-1 (Transmembrane GTPase fzo-1): involved in, IMP PMID:18722182; IEA; IBA

GO term: mitochondrial fusion
Merging of two or more mitochondria within a cell to form a single compartment.
Identifier: GO:0008053
Synonyms: mitochondrion fusion
Parent terms: is a mitochondrion organization; is a organelle fusion
